microRNA set: positive regulation of autophagy of mitochondrion (GO:1903599)
Species: Rattus norvegicus
Database: miEAA, GO Annotations indirect mature

microRNAs (3):
- rno-miR-145-5p
- rno-miR-206-3p
- rno-miR-433-3p
